Gene set: DPYD-AS2
Species: Homo sapiens
Database: Enrichr library lncHUB lncRNA Co-Expression
Set type: genes whose expression correlates most with the named gene across public RNA-seq samples
Resource: https://amp.pharm.mssm.edu/lnchub/

Genes (100):
NKTR, CHD9, PHC3, SHPRH, TAS2R43, TLR8, EBLN2, ZEB2, CEP350, MARCHF1, TAS2R19, OCLM, WDPCP, SFT2D2, TAS2R30, SPINT4, ZNF207, DMXL2, SPDYE6, TAS2R20, MYSM1, MNDA, KMT2C, ZBTB37, ZNF451,
BAZ2B, ANKRD36C, NABP1, VPS13B, BIRC6, C11orf65, IRAK3, C9orf72, JMJD1C, ZDHHC21, N4BP2L2, CLEC12A, ZNF546, HYCC2, SUMO4, ANKRD61, REL, SREK1, POU5F2, WDR74, SPDYE5, TAS2R31, SPDYE16, GCNT7, GPR52,
ADAM20, SPDYE2, EVI2B, ATM, ANKRD36, NAIP, ANKRD44, MCTP1, GPR82, TET2, ATAD2B, GDAP2, MBD5, ZNF780B, ZNF460, HELZ, TYW5, OR52K2, ZNF292, AGO3, WFDC13, KIAA0825, USP15, ANKRD36B, NOTCH2NLA,
HAPSTR1, SMCHD1, TAS2R13, SPDYE2B, RC3H1, USP34, CD226, SLFN12L, INO80D, TAS2R46, HOOK3, VPS13C, SPDYE1, ANKAR, GPR18, TLR6, RASA2, SMG1, SPMIP2, CYBB, MAP3K2, BRWD1, TAS2R50, BDP1, VMP1
